Organism: Mus musculus
Source: Alliance of Genome Resources curated wild-type expression (part 2 of 3)
Aspect: anatomical structure
Further genes annotated only to more specific terms: 1064

Genes expressed here, continued:
- Ets2: (TS17, RT-PCR) PMID:27965054; (TS15, RNA in situ) PMID:12466855
- Prl7a1: (TS20, RT-PCR) PMID:39738558; (TS12, northern) PMID:9389541; 19 more
- Dppa3: (TS10, immunohistochemistry) PMID:22019303; (TS11, immunohistochemistry) PMID:22019303
- Frzb: (TS15, RNA in situ) PMID:9178261
- Dio3: (TS09, RT-PCR) PMID:25940376; (TS17, RT-PCR) PMID:20168089; 2 more
- Wbp11: (TS11, RT-PCR) PMID:9811942
- Prl3a1: (TS26, RNA in situ) PMID:18662396; (TS21, northern) PMID:18662396; 6 more
- Casr: (TS26, RT-PCR) PMID:23895994
- Akap17b: (TS15, RNA in situ) PMID:17302988; (TS07, RNA in situ) PMID:17302988; 1 more
- Tnfrsf11b: (TS20, RT-PCR) PMID:19228596
- Braf: (TS24, northern) PMID:1690378
- Jak1: (TS23, western) PMID:26764350
- Prl2b1: (TS22, northern) PMID:18662396; (TS15, northern) PMID:18662396; 9 more
- Foxo1: (TS10, knock-in reporter) PMID:21397048
- Impact: (TS22, RT-PCR) PMID:20168089; (TS17, RT-PCR) PMID:20168089
- Gldc: (TS11, RT-PCR) PMID:9811942
- Prpf4b (pre-mRNA processing factor 4B): (TS11, RT-PCR); (TS09, RT-PCR)
- Atoh8: (TS13, RT-PCR) PMID:30301918; (TS17, RT-PCR) PMID:30301918; 2 more
- Fbxo5: (TS13, RNA in situ) PMID:16809773; (TS11, RNA in situ) PMID:16809773
- Fgf8 (fibroblast growth factor 8): (TS08, RNA in situ) PMID:7768185
- Vkorc1: (TS11, RT-PCR) PMID:9811942
- Usp29: (TS26, RT-PCR) PMID:21233130
- Txnl4a: (TS11, RT-PCR) PMID:9811942
- Mir465b-2: (TS11, RT-PCR) PMID:35677715
- Csrp2: (TS10, RNA in situ) PMID:11748300
- Rtl1: (TS26, RT-PCR) PMID:32878913; (TS26, northern) PMID:20610486; 6 more
- Emb: (TS15, RNase protection) PMID:1965893; (TS09, RNA in situ) PMID:1965893; 1 more
- Mtor: (TS23, western) PMID:26764350
- Kmt5a (lysine methyltransferase 5A): (TS06, immunohistochemistry) PMID:37307441
- Prdx1: (TS13, northern) PMID:10548725; (TS11, northern) PMID:10548725; 2 more
- Tfeb: (TS20, RT-PCR) PMID:19228596; (TS17, RNA in situ) PMID:10654595
- Gata1: (TS15, RT-PCR) PMID:7830794; (TS15, RT-PCR) PMID:7624372; 2 more
- Mrpl14: (TS11, RT-PCR) PMID:32987154
- Nap1l5: (TS22, RT-PCR) PMID:20168089; (TS17, RT-PCR) PMID:20168089
- Ptpra: (TS08, immunohistochemistry) PMID:8887319; (TS08, RNA in situ) PMID:8887319
- Sfrp5: (TS09, RT-PCR) PMID:25940376
- Pdxk: (TS15, RNA in situ) PMID:12466855
- Stat3: (TS23, western) PMID:26764350
- Cebpb: (TS20, RT-PCR) PMID:19228596
- Runx1: (TS12, immunohistochemistry) PMID:28322735; (TS11, knock-in reporter) PMID:10226014; 1 more
- Galnt10: (TS11, RNA in situ) PMID:11159923
- Setd1a: (TS09, knock-in reporter) PMID:24550110; (TS17, knock-in reporter) PMID:24550110; 1 more
- Ncoa6: (TS20, RT-PCR) PMID:19228596
- Ltb: (TS17, RT-PCR) PMID:12603600
- Ptma: (TS09, RNA in situ) PMID:7851522; (TS17, RNA in situ) PMID:8866647
- Galnt7: (TS11, RNA in situ) PMID:11159923
- Diaph1 (diaphanous related formin 1): (TS11, RT-PCR) PMID:9811942
- Ereg: (TS10, northern) PMID:8549764
- Ndrg1: (TS07, RNA in situ) PMID:17302988; (TS13, RNA in situ) PMID:17302988; 1 more
- Klf4: (TS23, RNA in situ) PMID:21267068
- Gpx2: (TS11, RT-PCR) PMID:21323725; (TS26, RT-PCR) PMID:21323725; 10 more
- Slc7a8: (TS25, RT-PCR) PMID:23696569; (TS26, RT-PCR) PMID:23696569
- Dact1 (dishevelled-binding antagonist of beta-catenin 1): (TS08, northern) PMID:16881060; (TS09, northern) PMID:16881060; 1 more
- Adm: (TS18, RT-PCR) PMID:30718289; (TS15, northern) PMID:9808778; 7 more
- Mrpl24: (TS11, RT-PCR) PMID:32987154
- Rttn: (TS11, knock-in reporter) PMID:11900971
- Ndn: (TS22, RT-PCR) PMID:20168089; (TS17, RT-PCR) PMID:20168089
- Socs3: (TS20, RT-PCR) PMID:19228596
- Calu: (TS08, northern) PMID:14980715; (TS06, northern) PMID:14980715; 1 more
- Copg1: (TS11, RT-PCR) PMID:9811942
- Pttg1ip: (TS14, RNA in situ) PMID:12466855
- Rprd2: (TS06, knock-in reporter) PMID:26142281
- Cpm: (TS15, RT-PCR) PMID:22987638; (TS26, northern) PMID:19200403; 2 more
- Dll4: (TS11, RNA in situ) PMID:11798067
- Rlim: (TS10, RNA in situ) PMID:23362347
- 9430015G10Rik: (TS06, knock-in reporter) PMID:26142281
- Nsun2: (TS11, RT-PCR) PMID:9811942
- Dag1: (TS11, RT-PCR) PMID:9811942; (TS09, immunohistochemistry) PMID:9175728; 1 more
- Fgf2: (TS21, RT-PCR) PMID:11573950; (TS11, immunohistochemistry) PMID:28389228; 2 more
- Sgcb: (TS23, RNA in situ) PMID:21267068
- Mrpl43: (TS11, RT-PCR) PMID:32987154
- Cd9: (TS15, RT-PCR) PMID:30718289
- Prl3b1: (TS22, northern) PMID:18662396; (TS13, northern) PMID:18662396; 10 more
- Mrpl4: (TS11, RT-PCR) PMID:32987154
- Adam8: (TS13, knock-in reporter) PMID:15580619; (TS13, RNA in situ) PMID:15580619
- Atp7a: (TS26, northern) PMID:8082762
- Plac1: (TS11, RT-PCR) PMID:9811942
- Nxf7: (TS20, RNA in situ) PMID:23675524
- Mid1: (TS20, RT-PCR) PMID:19228596
- Id1: (TS09, RNA in situ) PMID:1361374; (TS10, RNA in situ) PMID:8405673; 2 more
- Tnfrsf1a: (TS22, RNA in situ) PMID:21153132
- Vac14: (TS11, RT-PCR) PMID:9811942
- Hoxb2: (TS13, RNA in situ) PMID:1685117
- Ipo11: (TS11, RT-PCR); (TS09, RT-PCR)
- Ptpn11: (TS11, RNA in situ) PMID:8096088
- Met: (TS23, western) PMID:26764350; (TS15, RT-PCR) PMID:30718289; 2 more
- Trabd2b: (TS10, RNA in situ) PMID:25354456
- Prdx6: (TS17, northern) PMID:10395907; (TS11, northern) PMID:10395907; 2 more
- Ccne1: (TS19, RT-PCR) PMID:19433082; (TS11, immunohistochemistry) PMID:10500095; 4 more
- Timp2: (TS21, RT-PCR) PMID:11988080; (TS23, RT-PCR) PMID:11988080; 8 more
- Ndufa9: (TS09, RT-PCR); (TS11, RT-PCR)
- Mapk1: (TS23, western) PMID:26764350; (TS17, western) PMID:10675333; 1 more
- Cited2: (TS18, RT-PCR) PMID:30718289
- Tinagl1: (TS15, RT-PCR) PMID:22987638
- Cst7: (TS10, immunohistochemistry) PMID:20093401
- Clpx: (TS11, RT-PCR); (TS09, RT-PCR)
- Smad4: (TS09, RT-PCR) PMID:10030593; (TS11, RNA in situ) PMID:9520423; 2 more
- Krt7: (TS11, RT-PCR) PMID:9811942; (TS11, immunohistochemistry) PMID:37148985; 3 more
- Osbpl5: (TS15, RT-PCR) PMID:21238448; (TS22, RT-PCR) PMID:20168089; 1 more
- Cdh1: (TS11, RNA in situ) PMID:15673570; (TS09, immunohistochemistry) PMID:3539943; 1 more
- Nr5a2: (TS09, immunohistochemistry) PMID:15831456; (TS09, RNA in situ) PMID:15831456
- Slc2a3: (TS25, RT-PCR) PMID:18845627; (TS22, RT-PCR) PMID:18845627; 2 more
- Akt1: (TS17, western) PMID:16135819; (TS15, RT-PCR) PMID:30718289
- Mrps23: (TS11, RT-PCR) PMID:32987154
- Itgav: (TS20, RT-PCR) PMID:19228596; (TS11, RT-PCR) PMID:9916011; 1 more
- Lgals3: (TS13, RNA in situ) PMID:7655085
- Smarca2: (TS26, western) PMID:9843504; (TS11, western) PMID:9843504; 3 more
- Mbd3: (TS06, immunohistochemistry) PMID:17287250; (TS09, immunohistochemistry) PMID:17287250
- Tnfrsf1b: (TS22, RNA in situ) PMID:21153132
- Klb (klotho beta): (TS17, RNA in situ) PMID:11044614
- Ndufs8: (TS11, RT-PCR); (TS09, RT-PCR)
- Grb10: (TS15, RT-PCR) PMID:23085235; (TS25, RT-PCR) PMID:23085235; 2 more
- Prl7c1: (TS17, northern) PMID:18662396; (TS26, northern) PMID:18662396; 11 more
- Rangap1: (TS11, RNA in situ) PMID:8314081
- Ptbp1 (polypyrimidine tract binding protein 1): (TS26, RT-PCR) PMID:21233130
- Prdm1: (TS18, RT-PCR) PMID:30718289; (TS15, western) PMID:22733990
- Rabggtb: (TS17, RNA in situ) PMID:7544156; (TS17, RNA in situ) PMID:9031634; 3 more
- Lmo2: (TS14, RNA in situ) PMID:10631184; (TS11, RNA in situ) PMID:10631184; 3 more
- Tsix: (TS26, RT-PCR) PMID:21233130; (TS21, RT-PCR) PMID:17108001
- Zim1: (TS26, RT-PCR) PMID:21233130; (TS17, RT-PCR) PMID:20168089; 1 more
- Kcnq1ot1 (KCNQ1 overlapping transcript 1): (TS17, RT-PCR) PMID:17245608; (TS26, RT-PCR) PMID:21233130
- Vegfb: (TS17, RT-PCR) PMID:27965054
- Mcm3: (TS19, RT-PCR) PMID:19433082; (TS21, RT-PCR) PMID:19433082
- Cubn: (TS13, RNA in situ) PMID:17302988; (TS11, RT-PCR) PMID:9811942; 1 more
- Hoxc9: (TS23, RNA in situ) PMID:1723949
- Gpc3: (TS11, RNA in situ) PMID:17107664
- Acvr2a: (TS13, northern) PMID:7748787
- Tcf12 (transcription factor 12): (TS10, RNA in situ) PMID:15018808
- Aplnr: (TS09, RNA in situ) PMID:19574549; (TS15, RNA in situ) PMID:10473142
- Tead1: (TS11, RNA in situ) PMID:8702974
- Mir431: (TS24, RT-PCR) PMID:26138477
- Wdr83: (TS20, immunohistochemistry) PMID:37509073
- Stab2 (stabilin 2): (TS15, RNA in situ) PMID:15907457
- Fgfr1: (TS11, immunohistochemistry) PMID:28389228
- Polg: (TS06, knock-in reporter) PMID:26142281
- Cyp26a1 (cytochrome P450, family 26, subfamily a, polypeptide 1): (TS15, RNA in situ) PMID:10354487; (TS19, RNA in situ) PMID:10354487; 1 more
- Smad5: (TS09, RNA in situ) PMID:11566864; (TS11, RNA in situ) PMID:16765933
- Ugcg: (TS11, knock-in reporter) PMID:12417405
- Amd1: (TS11, RT-PCR) PMID:18583422; (TS15, RT-PCR) PMID:18583422; 1 more
- Zbtb7a: (TS16, RNA in situ) PMID:9927193
- Adamts1: (TS24, RNase protection) PMID:12049787; (TS15, RNA in situ) PMID:12466855
- Eras (ES cell-expressed Ras): (TS11, RNA in situ) PMID:26269429
- Des: (TS17, RT-PCR) PMID:30301918
- Ogt: (TS21, immunohistochemistry) PMID:38555297; (TS21, western) PMID:38555297
- Prl3c1: (TS23, northern) PMID:18662396; (TS17, RT-PCR) PMID:30301918; 7 more
- Tbx2 (T-box 2): (TS12, RNA in situ) PMID:10079226; (TS12, RNA in situ) PMID:12736212; 1 more
- Zfp703: (TS08, RNA in situ) PMID:27090637
- Bex3: (TS11, RT-PCR) PMID:9811942
- D9Wsu90e: (TS11, RT-PCR) PMID:9811942
- Mki67: (TS13, immunohistochemistry) PMID:28766996; (TS17, immunohistochemistry) PMID:14749382; 6 more
- Tec: (TS17, RNA in situ) PMID:8090202; (TS13, RNA in situ) PMID:8090202
- Cstb: (TS15, RNA in situ) PMID:12466855
- Zfp239: (TS15, RNA in situ) PMID:14613977; (TS11, RNA in situ) PMID:14613977; 3 more
- Dctn6 (dynactin 6): (TS09, RT-PCR); (TS11, RT-PCR)
- Mrps22: (TS09, RT-PCR); (TS11, RT-PCR) PMID:32987154; 2 more
- Macrod2 (mono-ADP ribosylhydrolase 2): (TS13, RNA in situ) PMID:17586838
- Hbb-y: (TS13, RT-PCR) PMID:18583422; (TS15, RT-PCR) PMID:7830794; 1 more
- Mybl2: (TS11, RNA in situ) PMID:8808690
- Prf1: (TS17, RT-PCR) PMID:30301918
- Ccr4: (TS20, RNase protection) PMID:10479460; (TS13, RNase protection) PMID:10479460
- Mycn: (TS11, RNA in situ) PMID:9519870
- Dnmt3a: (TS26, RT-PCR) PMID:21233130
- Myb: (TS15, RT-PCR) PMID:7830794
- Myh3: (TS15, RT-PCR) PMID:22987638
- Mrps34: (TS11, RT-PCR) PMID:32987154
- Nsun6: (TS11, RNA in situ) PMID:23816522
- Axin1: (TS15, RNA in situ) PMID:9230313; (TS13, RNA in situ) PMID:9230313; 1 more
- Tgfbr1: (TS15, RT-PCR) PMID:30718289
- Azin1: (TS15, RT-PCR) PMID:18583422; (TS13, RT-PCR) PMID:18583422; 1 more
- Oaz2 (ornithine decarboxylase antizyme 2): (TS15, RT-PCR) PMID:18583422; (TS11, RT-PCR) PMID:18583422; 1 more
- Prl3d1: (TS20, RT-PCR) PMID:35390758; (TS10, northern) PMID:12228223; 15 more
- Ilrun: (TS11, RT-PCR) PMID:9811942
- Elof1: (TS09, RT-PCR); (TS11, RT-PCR)
- Lifr: (TS21, northern) PMID:7901054; (TS20, RT-PCR) PMID:19228596; 4 more
- Suv39h1: (TS11, RNA in situ) PMID:14613977; (TS15, RNA in situ) PMID:14613977; 1 more
- Hba-x: (TS17, RT-PCR) PMID:7589805; (TS13, RT-PCR) PMID:18583422; 6 more
- Trim36: (TS11, RT-PCR) PMID:9811942
- Ranbp2: (TS09, RT-PCR); (TS11, RT-PCR)
- Pth1r: (TS15, RNA in situ) PMID:12586782; (TS15, RNA in situ) PMID:7524627; 4 more
- Fbxl3: (TS06, knock-in reporter) PMID:26142281
- Fgl2: (TS15, immunohistochemistry) PMID:14742694; (TS13, immunohistochemistry) PMID:14742694
- Gab2: (TS15, RT-PCR) PMID:30718289
- Mir136 (microRNA 136): (TS24, RT-PCR) PMID:26138477
- Twsg1: (TS09, RNA in situ) PMID:11420619
- Cxcr4 (C-X-C motif chemokine receptor 4): (TS20, RNase protection) PMID:10479460; (TS13, RNase protection) PMID:10479460
- Pitx1: (TS10, RNA in situ) PMID:9226452
- Cry2 (cryptochrome circadian regulator 2): (TS22, RT-PCR) PMID:20168089; (TS17, RT-PCR) PMID:20168089
- Zim2: (TS26, RT-PCR) PMID:21233130
- Cts7: (TS19, northern) PMID:11829493; (TS25, northern) PMID:11829493; 6 more
- Mrpl58: (TS11, RT-PCR) PMID:32987154
- Egfl7: (TS17, RT-PCR) PMID:24751645
- Phlda2: (TS09, RNA in situ) PMID:10594239; (TS20, northern) PMID:12102730; 12 more
- Foxf1: (TS17, knock-in reporter) PMID:11943666
- D15Wsu126e: (TS11, RT-PCR) PMID:9811942
- Mrpl55: (TS11, RT-PCR) PMID:32987154
- Spi1: (TS15, RT-PCR) PMID:7624372
- Prkn: (TS12, immunohistochemistry) PMID:11675120; (TS14, immunohistochemistry) PMID:11675120
- Fgfr3 (fibroblast growth factor receptor 3): (TS11, immunohistochemistry) PMID:28389228
- Mrpl18: (TS11, RT-PCR) PMID:32987154
- Pmf1: (TS13, RT-PCR) PMID:18583422; (TS15, RT-PCR) PMID:18583422; 1 more
- Prl8a8: (TS22, northern) PMID:18662396; (TS24, northern) PMID:18662396; 11 more
- Ermp1: (TS11, RT-PCR) PMID:9811942
- Lmo1: (TS19, northern) PMID:2052354; (TS20, northern) PMID:2052354
- Skil: (TS11, RNA in situ) PMID:8834472
- Tars1: (TS11, RT-PCR) PMID:9811942
- Cd44: (TS15, immunohistochemistry) PMID:7507029
- Peg3: (TS17, RT-PCR) PMID:20168089; (TS22, RT-PCR) PMID:20168089; 1 more
- Amt (aminomethyltransferase): (TS17, RT-PCR) PMID:27965054
- Gata2: (TS15, RT-PCR) PMID:7624372
- Ppp1r35: (TS08, knock-in reporter) PMID:32628936; (TS09, RT-PCR); 3 more
- Slc7a5: (TS15, immunohistochemistry) PMID:19193433; (TS19, immunohistochemistry) PMID:19193433; 4 more
- Actr8: (TS09, RT-PCR); (TS11, RT-PCR)
- Larp7: (TS11, RT-PCR) PMID:9811942
- Rybp: (TS08, immunohistochemistry) PMID:16055728; (TS07, immunohistochemistry) PMID:16055728; 1 more
- Cebpa: (TS15, RT-PCR) PMID:30718289; (TS15, RNA in situ) PMID:18448564; 3 more
- Mapk14: (TS17, western) PMID:16135819
- Slc13a4: (TS09, RT-PCR) PMID:25940376
- Erg: (TS17, RNA in situ) PMID:10704859; (TS13, RNA in situ) PMID:10704859
- Irx3: (TS08, RNA in situ) PMID:11520674; (TS09, RNA in situ) PMID:9486539; 1 more
- Gsc: (TS17, RT-PCR) PMID:9598346; (TS23, RT-PCR) PMID:9598346
- Pitx2: (TS13, RNA in situ) PMID:12091315; (TS17, RNA in situ) PMID:11493526; 1 more
- Arid1a: (TS11, RNA in situ) PMID:21647563
- Larp4b: (TS11, RT-PCR) PMID:9811942
- Prl8a9: (TS17, northern) PMID:18662396; (TS15, northern) PMID:18662396; 19 more
- Slc52a3: (TS17, immunohistochemistry) PMID:26976849; (TS13, immunohistochemistry) PMID:26976849
- Tomm70a: (TS11, RT-PCR) PMID:9811942
- Nr6a1: (TS15, RT-PCR) PMID:30718289; (TS15, RNA in situ) PMID:9323461
- Airn: (TS11, RT-PCR) PMID:25918552; (TS20, RT-PCR) PMID:31329595; 2 more
- Mrpl57: (TS11, RT-PCR) PMID:32987154
- Med20: (TS11, RT-PCR); (TS09, RT-PCR)
- Ing4: (TS11, RT-PCR) PMID:9811942
- Stat6 (signal transducer and activator of transcription 6): (TS23, western) PMID:26764350
- Prl7b1: (TS20, northern) PMID:18662396; (TS26, northern) PMID:18662396; 11 more
- Sh3bgr (SH3-binding domain glutamic acid-rich protein): (TS15, RNA in situ) PMID:12466855
- Limk1: (TS15, RT-PCR) PMID:16287860
- Bmp6: (TS11, RT-PCR) PMID:9811942; (TS13, RNA in situ) PMID:9187146
- Slc16a3: (TS15, RT-PCR) PMID:30718289; (TS20, immunohistochemistry) PMID:30718289; 1 more
- Inhbb: (TS11, RNase protection) PMID:7600958
- Cul5: (TS11, knock-in reporter) PMID:30269386
- E2f3: (TS19, immunohistochemistry) PMID:27965054; (TS17, immunohistochemistry) PMID:27965054
- Il18: (TS08, immunohistochemistry) PMID:12646495
- Mrps18a: (TS11, RT-PCR) PMID:32987154
- Fam120b: (TS21, western) PMID:17595322; (TS21, northern) PMID:17595322
- Zeb2: (TS17, RNA in situ) PMID:15006694
- Hnrnpl: (TS21, RT-PCR) PMID:37148985; (TS08, immunohistochemistry) PMID:37148985
- Dnaaf2: (TS11, RT-PCR); (TS09, RT-PCR)
- Cldn3: (TS09, RNA in situ) PMID:24633704
- Agtr1a: (TS26, RT-PCR) PMID:25249154; (TS20, RT-PCR) PMID:25249154; 5 more
- Pdgfra: (TS13, RNase protection) PMID:2155144; (TS23, RNase protection) PMID:2155144; 4 more
- Eomes: (TS19, RT-PCR) PMID:19433082; (TS11, RNA in situ) PMID:12091315; 3 more
- Hif3a: (TS18, RT-PCR) PMID:30718289
- Stat5b: (TS23, western) PMID:26764350
- Flrt3: (TS09, knock-in reporter) PMID:18448090; (TS08, RNA in situ) PMID:18448090; 2 more
- Fam3c: (TS11, RT-PCR) PMID:9811942
- Hba-a1: (TS09, RT-PCR) PMID:7589805; (TS13, RT-PCR) PMID:7589805; 4 more
- Camk2b: (TS23, RNA in situ) PMID:21267068
- H19: (TS23, RT-PCR) PMID:23085235; (TS26, RT-PCR) PMID:21233130; 15 more
- Serpine1: (TS20, northern) PMID:11641723
- Zdbf2: (TS08, RT-PCR) PMID:22449967
- Star: (TS15, RT-PCR) PMID:18583422; (TS13, RT-PCR) PMID:18583422
- Zdbf2linc: (TS11, RT-PCR) PMID:23764515; (TS23, RT-PCR) PMID:23764515; 1 more
- Eif5a: (TS11, RT-PCR) PMID:9811942
- Slc38a2: (TS22, RT-PCR) PMID:18845627; (TS20, RT-PCR) PMID:21733830; 9 more
- Gadd45gip1: (TS11, RNA in situ) PMID:18200042
- Stat1: (TS23, western) PMID:26764350
- Mrpl2: (TS11, RT-PCR) PMID:32987154
- Gata6: (TS04, knock-in reporter) PMID:9895320
- Timm22: (TS09, RT-PCR); (TS11, RT-PCR)
- Grsf1: (TS11, RT-PCR) PMID:9811942
- Clcn7: (TS11, RT-PCR) PMID:9811942
- Psmb2: (TS11, RT-PCR) PMID:9811942
- Mrps15: (TS11, RT-PCR) PMID:32987154
- Klf14: (TS20, RT-PCR) PMID:23085235; (TS15, RT-PCR) PMID:23085235; 2 more
- Sdc1: (TS11, immunohistochemistry) PMID:1765004
- Zfp868: (TS06, knock-in reporter) PMID:26142281
- Vdac1: (TS14, immunohistochemistry) PMID:17049929
- Hbb-bh1: (TS15, RT-PCR) PMID:7624372; (TS15, RT-PCR) PMID:10207135
- Crhr2: (TS20, RT-PCR) PMID:15514029; (TS26, RT-PCR) PMID:15514029
- Eed: (TS09, RNA in situ) PMID:11114168; (TS10, RNA in situ) PMID:7768172
- Prl8a1: (TS24, RNA in situ) PMID:18662396; (TS13, RNA in situ) PMID:18662396; 15 more
- Zfp264 (zinc finger protein 264): (TS26, RT-PCR) PMID:21233130
- Grhl3: (TS17, RNA in situ) PMID:17720888
- Ctsh: (TS10, immunohistochemistry) PMID:17500053
- Gsc2: (TS23, RT-PCR) PMID:9598346; (TS17, RT-PCR) PMID:9598346
- Nop16: (TS11, RT-PCR) PMID:9811942
- Gmnn: (TS15, RNA in situ) PMID:22335560
- Lmbrd1: (TS11, RNA in situ) PMID:27061115
- Fos: (TS23, RT-PCR) PMID:26764350; (TS23, western) PMID:26764350
- Mrps18c: (TS09, RT-PCR); (TS11, RT-PCR) PMID:32376682; 2 more
- Ceacam15: (TS15, RT-PCR) PMID:22987638
- Prl6a1: (TS24, RNA in situ) PMID:18662396; (TS25, northern) PMID:18662396; 18 more
- Wbp1l: (TS11, RT-PCR) PMID:9811942
- Usp22: (TS06, northern) PMID:16378762; (TS08, northern) PMID:16378762; 1 more
- Ebi3: (TS06, RT-PCR) PMID:12646495; (TS08, RT-PCR) PMID:12646495
- Aatf (apoptosis antagonizing transcription factor): (TS13, knock-in reporter) PMID:11071758; (TS13, RNA in situ) PMID:11071758
- Htra1: (TS12, RNA in situ) PMID:18570253; (TS13, RNA in situ) PMID:18570253; 1 more
- Mapk7: (TS17, western) PMID:16135819
- Pthlh: (TS15, immunohistochemistry) PMID:10330492; (TS26, RT-PCR) PMID:23895994
- Desi1: (TS11, RT-PCR) PMID:9811942
- Vim (vimentin): (TS25, immunohistochemistry) PMID:32900950; (TS20, immunohistochemistry) PMID:32900950
- Rara: (TS09, RNA in situ) PMID:9097025; (TS11, RNA in situ) PMID:9097025
- Galnt4: (TS11, RNA in situ) PMID:11159923
- Gzma: (TS17, RT-PCR) PMID:30301918
- Cds2: (TS11, RT-PCR) PMID:9811942
- Selenop: (TS13, RT-PCR) PMID:18956332; (TS20, RT-PCR) PMID:18956332; 10 more
- Ccdc59: (TS11, RT-PCR); (TS09, RT-PCR)
- Olfm1: (TS10, RNA in situ) PMID:14613977; (TS09, RNA in situ) PMID:14613977
- Snai2: (TS15, knock-in reporter) PMID:9659933
- Hs6st2: (TS13, RNA in situ) PMID:15499561
- Hand2: (TS13, RNA in situ) PMID:10804186; (TS17, RT-PCR) PMID:30301918
- Msrb1: (TS11, RT-PCR) PMID:9811942
- Pdgfa: (TS13, RNase protection) PMID:2155144; (TS09, RNase protection) PMID:2155144; 4 more
- Slc16a1: (TS15, RT-PCR) PMID:30718289
- Mrps11: (TS11, RT-PCR) PMID:32987154
- Foxa2 (forkhead box A2): (TS11, RNA in situ) PMID:15302604
- Prpf19: (TS11, RT-PCR) PMID:9811942
- Zfp1: (TS24, northern) PMID:2574853; (TS22, northern) PMID:2574853; 2 more
- Cxcr5: (TS20, RNase protection) PMID:10479460
- Sos2: (TS20, RNA in situ) PMID:10675333; (TS17, western) PMID:10675333
- Igf2: (TS26, RT-PCR) PMID:21233130; (TS20, RT-PCR) PMID:23085235; 11 more
- Ace (angiotensin I converting enzyme): (TS15, RT-PCR) PMID:25249154; (TS26, western) PMID:25249154; 6 more
- Srsf2: (TS11, RT-PCR) PMID:9811942; (TS18, northern) PMID:11101696; 5 more
- Ly96: (TS13, northern) PMID:10891475
- Popdc2: (TS08, knock-in reporter) PMID:18189275; (TS11, knock-in reporter) PMID:18189275; 3 more
- Aco2: (TS11, RT-PCR) PMID:9811942
- Pfpl (pore forming protein-like): (TS15, RT-PCR) PMID:22987638
- Mrpl41: (TS11, RT-PCR) PMID:32987154
- Mafg: (TS11, RNA in situ) PMID:11025215
- Aqp9: (TS26, RT-PCR) PMID:26847765; (TS21, western) PMID:29626438; 3 more
- Hsd3b6: (TS15, RT-PCR) PMID:18583422; (TS15, RT-PCR) PMID:9075693; 1 more
- Suclg2 (succinate-Coenzyme A ligase, GDP-forming, beta subunit): (TS11, RT-PCR) PMID:9811942
- D1Wsu158e: (TS11, RT-PCR) PMID:9811942
- Cldn17: (TS15, RNA in situ) PMID:12466855
- Mbnl2: (TS07, northern) PMID:12915312; (TS06, northern) PMID:12915312; 1 more
- Arid3a: (TS17, RT-PCR) PMID:27965054
- Pou5f1: (TS08, immunohistochemistry) PMID:17287250; (TS10, immunohistochemistry) PMID:18213575
- Ubfd1: (TS11, RT-PCR) PMID:9811942
- Sod2: (TS23, RT-PCR) PMID:21710439; (TS17, western) PMID:21710439; 22 more
- Il27ra: (TS08, RT-PCR) PMID:12646495; (TS06, RT-PCR) PMID:12646495
- Yipf3: (TS11, RT-PCR) PMID:9811942
- Mmp11: (TS13, RNA in situ) PMID:7743938
- Trim37: (TS15, RNA in situ) PMID:11578880; (TS17, RNA in situ) PMID:11578880
- Alpl: (TS21, immunohistochemistry) PMID:20346356
- Clock: (TS17, RT-PCR) PMID:35149920; (TS18, RT-PCR) PMID:35149920; 1 more
- Kdm3a: (TS17, western) PMID:40468068

Structure: extraembryonic component
Identifier: EMAPA:16042
Parent terms: part of mouse; part of conceptus; part of egg cylinder
Child terms with annotated genes: trophectoderm (807); extraembryonic endoderm (349); extraembryonic component cavity (24); extraembryonic ectoderm (229); amniotic fold (21); yolk sac (883); allantois (265); amnion (170); chorion (182); extraembryonic vascular system (66); umbilical cord (105); extraembryonic mesoderm (145); extraembryonic mesenchyme (174); chorioallantoic placenta (118); extraembryonic primitive streak (1)
